Phenotype: axon fasciculation variant
Species: Caenorhabditis elegans
Database: WormBase phenotype annotations
Description: The ability of axons to converge and form a bundle of nerve fibres (fascicle) is compromised.
Identifier: WBPhenotype:0000632
Parent terms: is a axon development variant

Genes whose perturbation gives this phenotype (98):
- asd-2 (K Homology domain-containing protein;RNA-binding protein asd-2): (RNAi) WBPaper00028984
- ast-1 (Transcription factor ast-1): (allele) WBPaper00032994
- B0041.5 (Solute carrier family 35 member F5): (RNAi) WBPaper00028984
- B0041.8 (Plus3 domain-containing protein): (RNAi) WBPaper00028984
- bam-2 (Neurexin-related protein bam-2): (allele) WBPaper00053043
- btb-4 (BTB domain-containing protein): (RNAi) WBPaper00028984
- C03E10.3 (G protein-coupled receptor): (RNAi) WBPaper00028984
- C09D4.1 (putative MFS-type transporter C09D4.1): (RNAi) WBPaper00028984
- C17F3.1 (Lipoprotein): (RNAi) WBPaper00028984
- C37A5.11 (Very-long-chain 3-oxoacyl-CoA synthase): (RNAi) WBPaper00028984
- C48E7.7 (MS Related Protein): (RNAi) WBPaper00028984
- capg-1 (Condensin complex subunit capg-1): (RNAi) WBPaper00028984
- casy-1 (Calsyntenin C-terminal domain-containing protein;Secreted calsyntenin-1): (allele) WBPaper00053043
- cdh-4 (Cadherin-4): (RNAi) WBPaper00028984
- ceh-13 (Homeobox protein ceh-13): (RNAi) WBPaper00028984
- ceh-99 (Homeobox domain-containing protein): (RNAi) WBPaper00028984
- ckr-1 (G-protein coupled receptors family 1 profile domain-containing protein): (RNAi) WBPaper00028984
- cnd-1 (Neurogenic differentiation factor 1): (RNAi) WBPaper00028984
- cpn-1 (Calponin-homology (CH) domain-containing protein): (RNAi) WBPaper00028984
- cua-1 (P-type Cu(+) transporter): (RNAi) WBPaper00028984
- delm-2 (DEgenerin Linked to Mechanosensation): (RNAi) WBPaper00028984
- dig-1 (Mesocentin): (RNAi) WBPaper00028434
- eak-6 (Tyrosine-protein phosphatase non-receptor type eak-6): (RNAi) WBPaper00028984
- eif-3.H (Eukaryotic translation initiation factor 3 subunit H): (RNAi) WBPaper00028984
- enu-1: (allele) WBPaper00002837
- enu-3.1 (ENhancer of Uncoordination): (allele) WBPaper00038105
- epg-8 (MRG domain-containing protein): (RNAi) WBPaper00028984
- F26B1.8 (MS Related Protein): (RNAi) WBPaper00028984
- F34H10.1 (putative ribosomal protein F34H10.1): (RNAi) WBPaper00028984
- F47B3.1 (Protein-tyrosine phosphatase): (RNAi) WBPaper00028984
- F47B3.6 (Protein-tyrosine phosphatase): (RNAi) WBPaper00028984
- F47G4.14 (uncharacterized protein): (RNAi) WBPaper00028984
- F54D8.6 (C2H2-type domain-containing protein): (RNAi) WBPaper00028984
- fax-1 (Nuclear hormone receptor family member fax-1): (allele) WBPaper00002837
- fbxb-93 (F-box domain-containing protein): (RNAi) WBPaper00028984
- ham-3 (SWI/SNF chromatin-remodeling accessory subunit 1): (RNAi) WBPaper00028984
- hmg-3 (FACT complex subunit ssrp1-B): (RNAi) WBPaper00028984
- hmr-1 (Cadherin-related hmr-1): (RNAi) WBPaper00005031
- hse-5 (D-glucuronyl C5-epimerase): (allele) WBPaper00006471
- hst-2 (Heparan sulfate 2-O-sulfotransferase hst-2): (allele) WBPaper00006471
- K06A4.15 (ncRNA): (RNAi) WBPaper00028984
- lem-3 (Ankyrin repeat and LEM domain-containing protein 1 homolog): (RNAi) WBPaper00028984
- let-355 (RNA helicase): (RNAi) WBPaper00028984
- let-526 (ARID domain-containing protein): (RNAi) WBPaper00028984
- lin-59 (putative histone-lysine N-methyltransferase lin-59): (RNAi) WBPaper00028984
- lpd-3 (Bridge-like lipid transfer protein family member 1 C-terminal domain-containing protein): (RNAi) WBPaper00028984
- mdt-18 (Mediator of RNA polymerase II transcription subunit 18): (RNAi) WBPaper00028984
- mdt-21 (Mediator of RNA polymerase II transcription subunit 21): (RNAi) WBPaper00028984
- mec-1 (BPTI/Kunitz inhibitor domain-containing protein;CRE-MEC-1 protein;Papilin): (allele) WB:WBVar00143718
- nas-5 (Zinc metalloproteinase nas-5): (RNAi) WBPaper00028984
- nmy-2 (Myosin-11): (RNAi) WBPaper00028984
- pqn-20 (Prion-like-(Q/N-rich)-domain-bearing protein): (RNAi) WBPaper00028984
- pry-1 (Axin-like protein pry-1): (RNAi) WBPaper00028984
- pst-1 (Adenosine 3'-phospho 5'-phosphosulfate transporter 1): (allele) WBPaper00035477
- rab-3 (Ras-related protein Rab-3): (allele) WBPaper00027711
- rac-2 (Ras-related protein rac-2): (RNAi) WBPaper00005607
- rig-6 (Contactin rig-6): (allele) WBPaper00053043
- rnp-6 (Poly(U)-binding-splicing factor rnp-6): (RNAi) WBPaper00028984
- rpl-17 (Large ribosomal subunit protein uL22): (RNAi) WBPaper00028984
- rpom-1 (DNA-directed RNA polymerase): (RNAi) WBPaper00028984
- sax-7 (Fibronectin type-III domain-containing protein;Neuroglian): (allele) WBPaper00053043
- sdn-1 (Syndecan;putative syndecan): (allele) WBPaper00026825
- smd-1 (S-adenosylmethionine decarboxylase beta chain): (RNAi) WBPaper00028984
- spon-1 (Spondin-1): (allele) WBPaper00032007
- sur-2 (Mediator of RNA polymerase II transcription subunit 23): (RNAi) WBPaper00028984
- syd-9 (Zinc finger protein syd-9): (allele) WBPaper00027711
- T08B2.12 (MS Related Protein): (RNAi) WBPaper00028984
- T15D6.9 (Nucleotid_trans domain-containing protein): (RNAi) WBPaper00028984
- T24D1.3 (RING-type domain-containing protein): (RNAi) WBPaper00028984
- tbx-9 (T-box transcription factor tbx-9): (RNAi) WBPaper00028984
- ten-1 (EGF-like domain-containing protein;Teneurin-1;Tox-GHH domain-containing protein): (RNAi) WBPaper00025239
- trpp-8 (Trafficking protein particle complex subunit 8): (RNAi) WBPaper00028984
- unc-115 (Actin-binding lim zn-finger protein limatin involved in axon guidance): (allele) WBPaper00002837
- unc-116 (Kinesin heavy chain): (RNAi) WBPaper00028984
- unc-3 (Transcription factor unc-3): (allele) WBPaper00002837
- unc-30 (Homeobox domain-containing protein;Homeobox protein unc-30): (allele) WBPaper00002837
- unc-34 (VASP tetramerization domain-containing protein;VASP_tetra domain-containing protein;WH1 domain-containing protein): (allele) WB:WBVar00143303
- unc-40 (Netrin receptor unc-40): (RNAi) WBPaper00028984
- unc-42 (Homeobox protein unc-42): (allele) WBPaper00002837
- unc-50 (Protein unc-50): (RNAi) WBPaper00028984
- unc-54 (Myosin-4): (RNAi) WBPaper00025227
- unc-70 (Spectrin beta chain): (RNAi) WBPaper00028984
- unc-71 (Disintegrin and metalloproteinase domain-containing protein unc-71): (RNAi) WBPaper00028984
- unc-73 (CRAL-TRIO domain-containing protein;DH domain-containing protein;Rho guanine nucleotide exchange factor 26;Triple functional domain protein): (RNAi) WBPaper00028984
- unc-95 (LIM domain-containing protein unc-95): (RNAi) WBPaper00028984
- W03D8.8 (BAAT/acyl-CoA thioester hydrolase protein): (RNAi) WBPaper00028984
- wwp-1 (E3 ubiquitin-protein ligase wwp-1): (RNAi) WBPaper00028984
- Y105E8B.9 (Beta-glucuronidase): (RNAi) WBPaper00028984
- Y106G6A.4 (BAR domain-containing protein): (RNAi) WBPaper00028984
- Y106G6H.8 (Transmembrane protein 256 homolog): (RNAi) WBPaper00028984
- Y34D9A.3 (MIF4G domain-containing protein;THO complex subunit 2;TPR_REGION domain-containing protein;uncharacterized protein): (RNAi) WBPaper00028984
- Y48G1C.8 (DUF7747 domain-containing protein): (RNAi) WBPaper00028984
- Y55D5A.1 (Mediator complex subunit 8): (RNAi) WBPaper00028984
- Y56A3A.2 (Membrane-bound transcription factor site-2 protease): (RNAi) WBPaper00028984
- ZC262.7 (Kinesin motor domain-containing protein): (RNAi) WBPaper00028984
- ZC581.9 (Protein kinase domain-containing protein): (RNAi) WBPaper00028984
- zfr-1 (DZF domain-containing protein): (RNAi) WBPaper00028984; (RNAi) WBPaper00046088
- ZK973.8 (BTB domain-containing protein): (RNAi) WBPaper00028984
